Organism: Homo sapiens
Source: Harmonizome dataset DisGeNET Gene-Disease Associations
Set type: disease
Association: gene-disease associations curated from genetic association studies
Measurement: genetic association by data aggregation from genome-wide association and other genetic association studies

Genes (35):
- BCL6 (BCL6 transcription repressor)
- EMP1 (epithelial membrane protein 1)
- CCNF (cyclin F)
- IL10 (interleukin 10)
- RHOA (ras homolog family member A)
- RBL2 (RB transcriptional corepressor like 2)
- TMPRSS13 (transmembrane serine protease 13)
- A4GALT (alpha 1,4-galactosyltransferase (P1PK blood group))
- TP53 (tumor protein p53)
- PRB2 (proline rich protein BstNI subfamily 2)
- FTCD (formimidoyltransferase cyclodeaminase)
- SMARCA4 (SWI/SNF related BAF chromatin remodeling complex subunit ATPase 4)
- TCF3 (transcription factor 3)
- PDLIM7 (PDZ and LIM domain 7)
- IL1A (interleukin 1 alpha)
- MYC (MYC proto-oncogene, bHLH transcription factor)
- RET (ret proto-oncogene)
- GNA13 (G protein subunit alpha 13)
- BBC3 (BCL2 binding component 3)
- SEMA3C (semaphorin 3C)
- PBX1 (PBX homeobox 1)
- LMLN (leishmanolysin like peptidase)
- TNFRSF8 (TNF receptor superfamily member 8)
- SPAG9 (sperm associated antigen 9)
- SALL3 (spalt like transcription factor 3)
- MST1 (macrophage stimulating 1)
- ID3 (inhibitor of DNA binding 3)
- ARID1A (AT-rich interaction domain 1A)
- AICDA (activation induced cytidine deaminase)
- CCT6B (chaperonin containing TCP1 subunit 6B)
- IL6 (interleukin 6)
- PIK3R1 (phosphoinositide-3-kinase regulatory subunit 1)
- PC (pyruvate carboxylase)
- KDM2B (lysine demethylase 2B)
- MSMB (microseminoprotein beta)

Gene list: African Burkitt'S Lymphoma
Link: https://www.disgenet.org/browser/0/1/0/C0343640
